Organism: Candida albicans SC5314
Source: Gene Ontology annotations
Aspect: molecular function
Evidence codes: IBA biological aspect of ancestor

Genes annotated directly (1):
- PGI1 (glucose-6-phosphate isomerase): enables, IBA

Further genes annotated to more specific terms (9):
REP1, GLK4, CAALFM_C207810WA, HXK2, CAALFM_C201230WA, OFD1, GLK1, HXK1, EMP46

GO term: monosaccharide binding
Binding to a monosaccharide. Monosaccharides are the simplest carbohydrates; they are polyhydroxy aldehydes H[CH(OH)]nC(=O)H or polyhydroxy ketones H[CHOH]nC(=O)[CHOH]mH with three or more carbon atoms. They form the constitutional repeating units of oligo- and polysaccharides.
Identifier: GO:0048029
Parent terms: is a carbohydrate binding; is a small molecule binding
Child terms with annotated genes: galactose binding (1); D-glucose binding (4); D-mannose binding (2); L-ascorbic acid binding (2)
